218137-86-1
Homo sapiens, DSigDB

Evidence: PubChem bioassay activity

Targets (1):
- VDR (vitamin D receptor): Potency 19.9526 uM
